GO term: protein autophosphorylation
Species: Xenopus tropicalis
Database: Gene Ontology annotations
Description: The phosphorylation by a protein of one or more of its own amino acid residues (cis-autophosphorylation), or residues on an identical protein (trans-autophosphorylation).
Identifier: GO:0046777
Synonyms: protein amino acid autophosphorylation
Parent terms: is a protein phosphorylation
Aspect: biological process
Evidence codes: ISS sequence or structural similarity

Genes annotated directly (3):
- dyrk1a (dual specificity tyrosine-(Y)-phosphorylation regulated kinase 1A): acts upstream of or within, ISS
- melk (maternal embryonic leucine zipper kinase): acts upstream of or within, ISS
- stk10 (serine/threonine kinase 10): acts upstream of or within, ISS
